regulation of epidermal cell division
Gallus gallus, Gene Ontology annotations

Any process that modulates the frequency, rate or extent of the physical partitioning and separation of an epidermal cell into daughter cells. An epidermal cell is any of the cells that make up the epidermis.

Identifier: GO:0010482
Parent terms: is a regulation of cell division
Regulates: regulates epidermal cell division
Aspect: biological process
Evidence codes: IBA biological aspect of ancestor; IEA electronic annotation

Genes annotated directly (2):
- KDF1 (keratinocyte differentiation factor 1): involved in, IBA; IEA
- SFN (stratifin): involved in, IEA
